Organism: Homo sapiens
Source: Enrichr library GeneSigDB
Set type: gene signatures transcribed from tables of published papers
Resource: https://pubmed.ncbi.nlm.nih.gov/22110038/

Genes (33):
SOSTDC1 TMEM43 KRT7 MACC1 FHL1 AC007001.1 SLC44A4 ST14 OCLN_2 AHR ATXN1L FUT6 SLC6A20 RBMS2 CCL28 AC007001.3 CNTN4 CLDN7 PROM1 TMEM252 AR EPS8L1 IQCH STAG3L1 MMP15
PRR15L EPHA1 KDF1 RP1-21O18.1 SEMA5A ASRGL1 ZMYND12 C6orf132

Set: 15994935-Table3a
Study: PMID:15994935
